# disease of mental health

Organism: Rattus norvegicus
Source: Alliance of Genome Resources disease annotations
Further genes annotated only to more specific terms: 2483
Evidence codes: IDA direct assay; IEA electronic annotation; IEP expression pattern; IMP mutant phenotype

A disease that involves a psychological or behavioral pattern generally associated with subjective distress or disability that occurs in an individual, and which are not a part of normal development or culture.

Associated genes (110):
- Psmd12 (proteasome 26S subunit, non-ATPase 12): implicated via orthology, IEA based on PSMD12 (Hsa)
- Rac3 (Rac family small GTPase 3): implicated via orthology, IEA based on RAC3 (Hsa)
- Ago2 (argonaute RISC catalytic component 2): implicated via orthology, IEA based on AGO2 (Hsa)
- Zfp668 (zinc finger protein 668): implicated via orthology, IEA based on ZNF668 (Hsa)
- Dnah8 (dynein, axonemal, heavy chain 8): implicated via orthology, IEA based on DNAH8 (Hsa)
- Adora1 (adenosine A1 receptor): implicated, IDA PMID:12151769
- Oprk1 (opioid receptor, kappa 1): marker, IEP PMID:28511993
- Adcy5 (adenylate cyclase 5): implicated via orthology, IEA based on ADCY5 (Hsa)
- Wdr26 (WD repeat domain 26): implicated via orthology, IEA based on WDR26 (Hsa)
- Mycbp2 (MYC binding protein 2): implicated via orthology, IEA based on MYCBP2 (Hsa)
- Acbd6 (acyl-CoA binding domain containing 6): implicated via orthology, IEA based on ACBD6 (Hsa)
- Yif1b (Yip1 interacting factor homolog B, membrane trafficking protein): implicated via orthology, IEA based on YIF1B (Hsa)
- Fra10ac1 (FRA10A associated CGG repeat 1): implicated via orthology, IEA based on FRA10AC1 (Hsa)
- Cdc42bpb (CDC42 binding protein kinase beta): implicated via orthology, IEA based on CDC42BPB (Hsa)
- Oprd1 (opioid receptor, delta 1): implicated via orthology, IEA based on OPRD1 (Hsa) | marker, IEP PMID:28511993
- Il6 (interleukin 6): marker, IEP PMID:29458194
- Prps1l3 (phosphoribosyl pyrophosphate synthetase 1-like 3): implicated via orthology, IEA based on PRPS1 (Hsa)
- Srcap (Snf2-related CREBBP activator protein): implicated via orthology, IEA based on SRCAP (Hsa)
- Polr2a (RNA polymerase II subunit A): implicated via orthology, IEA based on POLR2A (Hsa)
- Dhx37 (DEAH-box helicase 37): implicated via orthology, IEA based on DHX37 (Hsa)
- Gnb2 (G protein subunit beta 2): implicated via orthology, IEA based on GNB2 (Hsa)
- Mn1 (MN1 proto-oncogene, transcriptional regulator): implicated via orthology, IEA based on MN1 (Hsa)
- Syp (synaptophysin): marker, IEP PMID:27894930
- Nfkbia (NFKB inhibitor alpha): marker, IEP PMID:29458194
- Erbb2 (erb-b2 receptor tyrosine kinase 2): marker, IEP PMID:27133902
- Smg8 (SMG8 nonsense mediated mRNA decay factor): implicated via orthology, IEA based on SMG8 (Hsa)
- Gnpat (glyceronephosphate O-acyltransferase): implicated via orthology, IEA based on Gnpat (Mmu)
- Hace1 (HECT domain and ankyrin repeat containing, E3 ubiquitin protein ligase 1): implicated via orthology, IEA based on HACE1 (Hsa)
- Drg1 (developmentally regulated GTP binding protein 1): implicated via orthology, IEA based on DRG1 (Hsa)
- Msl2 (MSL complex subunit 2): implicated via orthology, IEA based on MSL2 (Hsa)
- Snrnp70 (small nuclear ribonucleoprotein U1 subunit 70): implicated via orthology, IEA based on SNRNP70 (Hsa)
- Oprm1 (opioid receptor, mu 1): marker, IEP PMID:28511993
- Adgrl1 (adhesion G protein-coupled receptor L1): implicated via orthology, IEA based on ADGRL1 (Hsa)
- Ccdc39 (coiled-coil domain 39 molecular ruler complex subunit): implicated, IMP PMID:31771992; IMP (Ccdc39<em1Jgn>) PMID:31771992
- Htt (huntingtin): implicated via orthology, IEA based on HTT (Hsa)
- Zfp526 (zinc finger protein 526): implicated via orthology, IEA based on ZNF526 (Hsa)
- Plxna1 (plexin A1): implicated via orthology, IEA based on PLXNA1 (Hsa)
- Nono (non-POU domain containing, octamer-binding): implicated via orthology, IEA based on NONO (Hsa)
- Ncapg2 (non-SMC condensin II complex, subunit G2): implicated via orthology, IEA based on NCAPG2 (Hsa)
- Tph2 (tryptophan hydroxylase 2): marker, IEP PMID:12153488; IEP PMID:30654121; IEP PMID:31792153; 1 more
- Nos3 (nitric oxide synthase 3): implicated via orthology, IEA based on NOS3 (Hsa)
- Prps1 (phosphoribosyl pyrophosphate synthetase 1): implicated via orthology, IEA based on PRPS1 (Hsa)
- Dlg4 (discs large MAGUK scaffold protein 4): marker, IEP PMID:27894930
- Kmt2e (lysine methyltransferase 2E): implicated via orthology, IEA based on KMT2E (Hsa)
- Tyk2 (tyrosine kinase 2): implicated via orthology, IEA based on TYK2 (Hsa)
- Wdr83os (WD repeat domain 83 opposite strand): implicated via orthology, IEA based on WDR83OS (Hsa)
- Tmem222 (transmembrane protein 222): implicated via orthology, IEA based on TMEM222 (Hsa)
- Kcnma1 (potassium calcium-activated channel subfamily M alpha 1): implicated via orthology, IEA based on KCNMA1 (Hsa)
- Cnr1 (cannabinoid receptor 1): marker, IEP PMID:27894930
- Comt (catechol-O-methyltransferase): implicated via orthology, IEA based on COMT (Hsa)
- Drd1 (dopamine receptor D1): marker, IEP PMID:23579081
- En1 (engrailed homeobox 1): implicated via orthology, IEA based on EN1 (Hsa)
- Tph1 (tryptophan hydroxylase 1): marker, IEP PMID:12153488
- Src (SRC proto-oncogene, non-receptor tyrosine kinase): marker, IEP PMID:22078298
- Kdm5a (lysine demethylase 5A): implicated via orthology, IEA based on KDM5A (Hsa)
- Drd2 (dopamine receptor D2): marker, IEP PMID:23579081
- Rap1gds1 (Rap1 GTPase-GDP dissociation stimulator 1): implicated via orthology, IEA based on RAP1GDS1 (Hsa)
- Mapk8ip3 (mitogen-activated protein kinase 8 interacting protein 3): implicated via orthology, IEA based on MAPK8IP3 (Hsa)
- Ubap2l (ubiquitin associated protein 2-like): implicated via orthology, IEA based on UBAP2L (Hsa)
- Tcf20 (transcription factor 20): implicated via orthology, IEA based on TCF20 (Hsa)
- Zbtb7a (zinc finger and BTB domain containing 7A): implicated via orthology, IEA based on ZBTB7A (Hsa)
- Drd4 (dopamine receptor D4): implicated via orthology, IEA based on DRD4 (Hsa)
- Manea (mannosidase, endo-alpha): implicated via orthology, IEA based on MANEA (Hsa)
- Esam (endothelial cell adhesion molecule): implicated via orthology, IEA based on ESAM (Hsa)
- Mbd5 (methyl-CpG binding domain protein 5): implicated via orthology, IEA based on MBD5 (Hsa)
- Creld1 (CRELD disulfide isomerase 1): implicated via orthology, IEA based on CRELD1 (Hsa)
- Cntnap2 (contactin associated protein 2): implicated via orthology, IEA based on CNTNAP2 (Hsa)
- Stx1a (syntaxin 1A): implicated via orthology, IEA based on Stx1a (Mmu)
- Ice2 (interactor of little elongation complex ELL subunit 2): implicated via orthology, IEA based on ICE2 (Hsa)
- Ddb1 (damage-specific DNA binding protein 1): implicated via orthology, IEA based on DDB1 (Hsa)
- Chd5 (chromodomain helicase DNA binding protein 5): implicated via orthology, IEA based on CHD5 (Hsa)
- Gria4 (glutamate ionotropic receptor AMPA type subunit 4): implicated via orthology, IEA based on GRIA4 (Hsa)
- Nr3c1 (nuclear receptor subfamily 3, group C, member 1): marker, IEP PMID:10399770; IEP PMID:29990678; IEP PMID:31102593; 1 more | implicated, IDA PMID:35661969
- Prnp (prion protein): implicated via orthology, IEA based on PRNP (Hsa)
- Trappc10 (trafficking protein particle complex subunit 10): implicated via orthology, IEA based on TRAPPC10 (Hsa)
- Nrg1 (neuregulin 1): implicated, IMP (Nrg1<Tn(sb-T2/Bart3)2.183Mcwi>) PMID:23022220; IMP PMID:23022220 | marker, IEP PMID:27133902
- Pak1 (p21 (RAC1) activated kinase 1): marker, IEP PMID:22078298
- Crhr1 (corticotropin releasing hormone receptor 1): marker, IEP PMID:29251811; IEP PMID:29990678
- Ncam1 (neural cell adhesion molecule 1): marker, IEP PMID:27894930
- Mir222 (microRNA 222): marker, IEP PMID:22078298
- Spop (speckle type BTB/POZ protein): implicated via orthology, IEA based on SPOP (Hsa)
- Tceal1 (transcription elongation factor A like 1): implicated via orthology, IEA based on TCEAL1 (Hsa)
- Cntf (ciliary neurotrophic factor): implicated via orthology, IEA based on CNTF (Hsa)
- Htr2a (5-hydroxytryptamine receptor 2A): marker, IEP PMID:37794307
- Slc12a2 (solute carrier family 12 member 2): implicated via orthology, IEA based on SLC12A2 (Hsa)
- Faah (fatty acid amide hydrolase): implicated, IMP PMID:29071769
- Gfap (glial fibrillary acidic protein): marker, IEP PMID:27894930
- Capn15 (calpain 15): implicated via orthology, IEA based on CAPN15 (Hsa)
- Usp7 (ubiquitin specific peptidase 7): implicated via orthology, IEA based on USP7 (Hsa)
- Gtpbp2 (GTP binding protein 2): implicated via orthology, IEA based on GTPBP2 (Hsa)
- Cic (capicua transcriptional repressor): implicated via orthology, IEA based on Cic (Mmu)
- Prkar1b (protein kinase cAMP-dependent type I regulatory subunit beta): implicated via orthology, IEA based on PRKAR1B (Hsa)
- Pnoc (prepronociceptin): marker, IEP PMID:12093594
- Zswim6 (zinc finger, SWIM-type containing 6): implicated via orthology, IEA based on ZSWIM6 (Hsa)
- Syt1 (synaptotagmin 1): implicated via orthology, IEA based on SYT1 (Hsa)
- Lmbrd2 (LMBR1 domain containing 2): implicated via orthology, IEA based on LMBRD2 (Hsa)
- Oprl1 (opioid related nociceptin receptor 1): implicated, IDA PMID:11981590
- Otud5 (OTU deubiquitinase 5): implicated via orthology, IEA based on OTUD5 (Hsa)
- Pomc (proopiomelanocortin): marker, IEP PMID:28511993 | implicated via orthology, IEA based on POMC (Hsa)
- Nr3c2 (nuclear receptor subfamily 3, group C, member 2): marker, IEP PMID:10399770; IEP PMID:23579081; IEP PMID:29251811; 1 more
- Ttc5 (tetratricopeptide repeat domain 5): implicated via orthology, IEA based on TTC5 (Hsa)
- Gria2 (glutamate ionotropic receptor AMPA type subunit 2): marker, IEP PMID:30654007
- Ngf (nerve growth factor): marker, IEP PMID:26771945
- Ankrd17 (ankyrin repeat domain 17): implicated via orthology, IEA based on ANKRD17 (Hsa)
- Kcnn2 (potassium calcium-activated channel subfamily N member 2): implicated via orthology, IEA based on KCNN2 (Hsa)
- Tnf (tumor necrosis factor): marker, IEP PMID:30654007
- Erbb4 (erb-b2 receptor tyrosine kinase 4): marker, IEP PMID:27133902
- Zmiz1 (zinc finger, MIZ-type containing 1): implicated via orthology, IEA based on ZMIZ1 (Hsa)
- Ap1g1 (adaptor related protein complex 1 subunit gamma 1): implicated via orthology, IEA based on AP1G1 (Hsa)
- Hdac4 (histone deacetylase 4): implicated via orthology, IEA based on HDAC4 (Hsa)

Identifier: DOID:150
Synonyms: behavior disorders; Mental Disorder; mental disorders; Psychiatric Diagnosis; severe mental disorder; severe mental disorders
Parent terms: is a brain disease
Child terms with annotated genes: developmental disorder of mental health (1286); sexual health disorder (2); impulse control disorder (19); personality disorder (9); cognitive disorder (1032); substance-related disorder (741); somatoform disorder (8); sleep disorder (144); eating disorder (11); Schizophrenia Spectrum and Other Psychotic Disorders (280); Neurodevelopmental Disorders (1297); Trauma and Stressor Related Disorders (21); Motor Disorders (1)
